GO term: TRAIL binding
Species: Sus scrofa
Database: Gene Ontology annotations
Description: Binding to TRAIL (TNF-related apoptosis inducing ligand), a member of the tumor necrosis factor ligand family that rapidly induces apoptosis in a variety of transformed cell lines.
Identifier: GO:0045569
Synonyms: Apo-2L binding
Parent terms: is a protein binding
Aspect: molecular function
Evidence codes: IEA electronic annotation

Genes annotated directly (2):
- LOC100624226 (tumor necrosis factor receptor superfamily member 10A): enables, IEA
- LOC100737977 (tumor necrosis factor receptor superfamily member 10A): enables, IEA
